Phenotype: normal growth on L-canavanine
Species: Schizosaccharomyces pombe
Database: PomBase single-locus phenotype annotations
Description: A phenotype in which vegetative cell population growth is normal (i.e. indistinguishable from wild type) in a medium containing L-canavanine.
Identifier: FYPO:0001545
Synonyms: normal cell population growth in presence of L-canavanine; normal cell population growth on L-canavanine; normal vegetative cell population growth on L-canavanine
Parent terms: is a normal vegetative cell population growth

Genes whose perturbation gives this phenotype (11):
- npr3 (Npr2/3 complex subunit Npr3): npr3delta (deletion, cell growth assay) PMID:26689777
- npr2 (Npr2/3 complex subunit Npr2): npr2::kanMX4 (disruption, Null, cell growth assay) PMID:26689777; npr2::ura4+ (disruption, Null, cell growth assay) PMID:26689777
- txl1 (thioredoxin-1-like protein Txl1): txl1delta (deletion, cell growth assay) PMID:21091378
- gtr2 (RagC/D GTPase Gtr2): gtr2delta (deletion, cell growth assay) PMID:26689777
- txc1 (poteasome interacting protein Txc1): txc1delta (deletion, cell growth assay) PMID:21091378
- vhc1 (vacuolar membrane cation-chloride cotransporter Vhc1): vhc1delta (deletion, cell growth assay) PMID:35639710
- nda3 (beta-1 tubulin): ben1- (unknown, Not assayed or wild type, cell growth assay) PMID:6887245
- grt1 (transcription factor Grt1): grt1delta (deletion, cell growth assay) PMID:11058086
- bhd1 (folliculin bhd1): bhd1delta (deletion, cell growth assay) PMID:17556368
- lam2 (guanyl-nucleotide exchange factor Lam2): lam2delta (deletion, cell growth assay) PMID:26689777
- gtr1 (Gtr1/RagA G protein Gtr1): gtr1delta (deletion, cell growth assay) PMID:26689777
